hydrolethalus syndrome
Drosophila melanogaster, Alliance of Genome Resources disease annotations

A syndrome characterized by multiple fetal developmental defects including polydactyly and central nervous system malformations that results from a single amino acid mutation of D211G of the HYLS1 gene which plays a central role in cilia formation.

Identifier: DOID:0050779
Synonyms: Salonen-Herva-Norio syndrome
Parent terms: is a autosomal recessive disease; is a hydrocephalus; is a polydactyly; is a congenital heart disease; is a syndrome; is a Congenital Hand Deformities
Child terms with annotated genes: hydrolethalus syndrome 1 (1)
Evidence codes: IEA electronic annotation

Associated genes (2):
- cos (costa): implicated via orthology, IEA based on Kif7 (Mmu)
- Hyls1 (Hyls1 centriolar and ciliogenesis associated): implicated via orthology, IEA based on HYLS1 (Hsa), hyls-1 (Cel)
